Set: AVAR(WBbt:0003869)
Species: Caenorhabditis elegans
Database: WormEnrichr library Anatomic Associations WormBase 2018
Set type: genes associated with an anatomical structure

Genes (53):
acc-1 ace-2 acr-15 acr-16 acr-18 add-1 ast-1 cam-1 cank-26 cho-1 cni-1 csk-1 dbl-1 fax-1 flp-1 flp-18 flp-22 glr-1 glr-2 gpa-14 grk-2 grld-1 inx-7 kel-8 lag-2
lgc-58 lin-11 magi-1 msi-1 nhr-67 nmr-1 npr-4 pef-1 pept-3 pnc-1 rig-1 rig-3 rig-6 src-1 tax-6 unc-103 unc-116 unc-17 unc-29 unc-3 unc-36 unc-42 unc-6 unc-7 unc-8
unc-9 vem-1 wrk-1
